Structure: limb epidermis
Species: Mus musculus
Database: Alliance of Genome Resources curated wild-type expression
Identifier: EMAPA:32728
Parent terms: is a epidermis; part of limb skin
Child terms with annotated genes: forelimb epidermis (25); hindlimb epidermis (12); eponychium (1); hyponychium (1)
Aspect: anatomical structure

Genes expressed here (4):
- Fgfr2 (fibroblast growth factor receptor 2): (TS24, RNA in situ) PMID:7655084
- Gpx3 (glutathione peroxidase 3): (TS24, RNA in situ) PMID:9508085
- Pomc (pro-opiomelanocortin-alpha): (TS25, immunohistochemistry) PMID:29316344
- Wnt5a (WNT family member 5A): (TS24, RNA in situ) PMID:18245445

Further genes annotated to more specific terms (36):
Hoxc10, Wnt6, Znrf3, Rpl10, Shc4, Wnt4, Limk1, Lgr6, Rnf43, Wnt7b, Krt5, Daam2, Hoxc11, Prdm1, Rarg, Cdkn1a, Ecm1, Bmp7, Wnt10a, Atp1a1, Hmcn2, Bmp6, Wnt7a, Krt10, Wnt3,
Gdf10, Epha2, Esrra, Cdh2, Zfhx4, Wnt10b, Fzd6, Wnt16, Adamts15, Rspo2, Ppp1r1a
